Disease: Klippel-Feil syndrome 3, autosomal dominant
Species: Homo sapiens
Database: GenCC gene-disease validity submissions
Identifier: MONDO:0013375

Genes (1):
- GDF3 (growth differentiation factor 3): limited (autosomal dominant, Labcorp Genetics (formerly Invitae)) PMID:15241163 PMID:17936261; limited (autosomal dominant, G2P) PMID:19864492 PMID:29260090
